regulation of platelet-derived growth factor receptor-alpha signaling pathway
Mus musculus, Gene Ontology annotations

Any process that modulates the frequency, rate or extent of platelet-derived growth factor receptor-alpha signaling pathway.

Identifier: GO:2000583
Synonyms: regulation of alphaPDGF receptor signaling pathway; regulation of PDGF receptor-alpha signaling pathway; regulation of platelet-derived growth factor receptor-alpha signalling pathway
Parent terms: is a regulation of platelet-derived growth factor receptor signaling pathway
Regulates: regulates platelet-derived growth factor receptor-alpha signaling pathway
Child terms with annotated genes: negative regulation of platelet-derived growth factor receptor-alpha signaling pathway (2)
Aspect: biological process
Evidence codes: IEA electronic annotation; IMP mutant phenotype

Genes annotated directly (3):
- Cbl (Cbl proto-oncogene): involved in, IMP PMID:29237719; IEA
- Cblb (Cbl proto-oncogene b): involved in, IMP PMID:29237719; IEA
- Ift20 (intraflagellar transport 20): involved in, IMP PMID:29237719

Further genes annotated to more specific terms (2):
- Adipoq (adiponectin, C1Q and collagen domain containing)
- Phf14 (PHD finger protein 14)
